# Chronic cough

Organism: Homo sapiens
Source: DisGeNET, all sources
Class: Sign or Symptom

Score 0.1 to 0.3 (1):
SERPINA1

Score below 0.1, mostly text-mined (13):
P2RX3, TRPV1, ACE, TACR2, CYP3A5, IL5, CXCL8, IL10, TRPA1, GER, TRPV4, IL13, COPD

UMLS: C0010201
